Organism: Homo sapiens
Source: Human Phenotype Ontology gene annotations

Genes with this phenotype in their diseases (19):
- DUOX2 (dual oxidase 2): Familial thyroid dyshormonogenesis (ORPHA:95716, occasional)
- DUOXA2 (dual oxidase maturation factor 2): Familial thyroid dyshormonogenesis (ORPHA:95716, occasional)
- FOXE1 (forkhead box E1): Athyreosis (ORPHA:95713, very frequent)
- HESX1 (HESX homeobox 1): Hypothyroidism due to deficient transcription factors involved in pituitary development or function (ORPHA:226307)
- IYD (iodotyrosine deiodinase): Familial thyroid dyshormonogenesis (ORPHA:95716, occasional)
- LHX3 (LIM homeobox 3): Hypothyroidism due to deficient transcription factors involved in pituitary development or function (ORPHA:226307)
- LHX4 (LIM homeobox 4): Hypothyroidism due to deficient transcription factors involved in pituitary development or function (ORPHA:226307)
- NKX2-1 (NK2 homeobox 1): Athyreosis (ORPHA:95713, very frequent)
- NKX2-5 (NK2 homeobox 5): Athyreosis (ORPHA:95713, very frequent)
- PAX8 (paired box 8): Athyreosis (ORPHA:95713, very frequent)
- POU1F1 (POU class 1 homeobox 1): Hypothyroidism due to deficient transcription factors involved in pituitary development or function (ORPHA:226307)
- PROP1 (PROP paired-like homeobox 1): Hypothyroidism due to deficient transcription factors involved in pituitary development or function (ORPHA:226307)
- SLC26A4 (solute carrier family 26 member 4): Athyreosis (ORPHA:95713, very frequent)
- SLC5A5 (solute carrier family 5 member 5): Familial thyroid dyshormonogenesis (ORPHA:95716, occasional)
- TG (thyroglobulin): Familial thyroid dyshormonogenesis (ORPHA:95716, occasional)
- TPO (thyroid peroxidase): Familial thyroid dyshormonogenesis (ORPHA:95716, occasional)
- TRHR (thyrotropin releasing hormone receptor): Resistance to thyrotropin-releasing hormone syndrome (ORPHA:99832, frequent)
- TSHB (thyroid stimulating hormone subunit beta): Isolated thyroid-stimulating hormone deficiency (ORPHA:90674, very frequent)
- TSHR (thyroid stimulating hormone receptor): Athyreosis (ORPHA:95713, very frequent)

Genes in whose patients this phenotype was looked for and not seen (1):
- TG : thyroid dyshormonogenesis 3 (OMIM:274700, 0/1)

Further genes annotated to more specific terms (6):
- FOXI1 (forkhead box I1)
- GeneID:136932118
- GLIS3 (GLIS family zinc finger 3)
- KCNJ10 (potassium inwardly rectifying channel subfamily J member 10)
- SLC35A2 (solute carrier family 35 member A2)
- THRB (thyroid hormone receptor beta)

Phenotype: Abnormal circulating thyroglobulin concentration
Any deviation from the normal concentration of thyroglobulin in the blood circulation.
Identifier: HP:0025483
Synonyms: Abnormal circulating thyroglobulin level; Abnormal thyroglobulin level
Parent terms: is a Abnormal circulating protein concentration
Child terms with annotated genes: Elevated circulating thyroglobulin concentration (10); Decreased circulating thyroglobulin concentration (2)
